Organism: Homo sapiens
Source: Harmonizome dataset GO Biological Process Annotations 2025
Set type: biological process
Association: gene-biological process associations from curated gene annotations
Measurement: association by literature curation

Genes (66):
- ABL1 (ABL proto-oncogene 1, non-receptor tyrosine kinase)
- ACE2 (angiotensin converting enzyme 2)
- ACVRL1 (activin A receptor like type 1)
- AGXT (alanine--glyoxylate aminotransferase)
- AMIGO1 (adhesion molecule with Ig like domain 1)
- AMIGO2 (adhesion molecule with Ig like domain 2)
- AMIGO3 (adhesion molecule with Ig like domain 3)
- ARMCX5-GPRASP2 (ARMCX5-GPRASP2 readthrough)
- BDNF (brain derived neurotrophic factor)
- CAV1 (caveolin 1)
- CLDN5 (claudin 5)
- CLSTN1 (calsyntenin 1)
- CLSTN2 (calsyntenin 2)
- CLSTN3 (calsyntenin 3)
- CNTNAP2 (contactin associated protein 2)
- COL16A1 (collagen type XVI alpha 1 chain)
- CRB3 (crumbs cell polarity complex component 3)
- CUX2 (cut like homeobox 2)
- DLG5 (discs large MAGUK scaffold protein 5)
- DSG3 (desmoglein 3)
- EPHA2 (EPH receptor A2)
- EPHB1 (EPH receptor B1)
- EPHB2 (EPH receptor B2)
- EPHB3 (EPH receptor B3)
- FERMT2 (FERM domain containing kindlin 2)
- FLOT1 (flotillin 1)
- GDF2 (growth differentiation factor 2)
- GHRL (ghrelin and obestatin prepropeptide)
- GRID2 (glutamate ionotropic receptor delta type subunit 2)
- IL1RAP (interleukin 1 receptor accessory protein)
- IL1RAPL1 (interleukin 1 receptor accessory protein like 1)
- IRX3 (iroquois homeobox 3)
- KDR (kinase insert domain receptor)
- LIMS1 (LIM zinc finger domain containing 1)
- LRRC4B (leucine rich repeat containing 4B)
- MAP4K4 (mitogen-activated protein kinase kinase kinase kinase 4)
- MYOC (myocilin)
- NLGN1 (neuroligin 1)
- NLGN2 (neuroligin 2)
- NLGN3 (neuroligin 3)
- NPHP1 (nephrocystin 1)
- NPHP4 (nephrocystin 4)
- NRP1 (neuropilin 1)
- NRXN1 (neurexin 1)
- PPM1F (protein phosphatase, Mg2+/Mn2+ dependent 1F)
- PTPRD (protein tyrosine phosphatase receptor type D)
- PTPRJ (protein tyrosine phosphatase receptor type J)
- RNASE1 (ribonuclease A family member 1, pancreatic)
- ROCK1 (Rho associated coiled-coil containing protein kinase 1)
- S100A10 (S100 calcium binding protein A10)
- SFRP1 (secreted frizzled related protein 1)
- SLC48A1 (solute carrier family 48 member 1)
- SLITRK1 (SLIT and NTRK like family member 1)
- SLITRK2 (SLIT and NTRK like family member 2)
- SLITRK3 (SLIT and NTRK like family member 3)
- SLITRK4 (SLIT and NTRK like family member 4)
- SLITRK5 (SLIT and NTRK like family member 5)
- SLITRK6 (SLIT and NTRK like family member 6)
- SRPX2 (sushi repeat containing protein X-linked 2)
- SYNDIG1 (synapse differentiation inducing 1)
- TBX5 (T-box transcription factor 5)
- TEK (TEK receptor tyrosine kinase)
- THY1 (Thy-1 cell surface antigen)
- TSC1 (TSC complex subunit 1)
- VEGFA (vascular endothelial growth factor A)
- WNT7A (Wnt family member 7A)

Gene list: positive regulation of cell junction assembly
Any process that activates or increases the frequency, rate or extent of cell junction assembly. (Gene Ontology, GO_1901890)
Link: http://amigo.geneontology.org/amigo/term/GO:1901890
